mitochondrial nucleoid
Saccharomyces cerevisiae S288C, Gene Ontology annotations

The region of a mitochondrion to which the DNA is confined.

Identifier: GO:0042645
Parent terms: is a nucleoid; is a intracellular membraneless organelle; part of mitochondrial matrix
Child terms with annotated genes: mitochondrial chromosome (3)
Aspect: cellular component
Evidence codes: IBA biological aspect of ancestor; IDA direct assay; IEA electronic annotation

Genes annotated directly (24):
- RPO41 (DNA-directed RNA polymerase): located in, IDA PMID:15692048
- KGD1 (alpha-ketoglutarate dehydrogenase KGD1): located in, IDA PMID:11926067; IDA PMID:15692048; IEA
- KGD2 (dihydrolipoyl transsuccinylase): located in, IDA PMID:10869431; IDA PMID:11926067
- MNP1 (mitochondrial 54S ribosomal protein bL12m MNP1): located in, IDA PMID:15221522
- SSC1 (Hsp70 family ATPase SSC1): located in, IDA PMID:15692048
- SLS1 (Sls1p): located in, IDA PMID:12637560; IDA PMID:15692048
- PDB1 (pyruvate dehydrogenase (acetyl-transferring) subunit E1 beta): located in, IDA PMID:15692048
- MGM101 (Mgm101p): is active in, IBA | located in, IDA PMID:10209025; IDA PMID:10869431; IEA
- CHA1 (L-serine/L-threonine ammonia-lyase CHA1): located in, IDA PMID:15692048
- YHM2 (Yhm2p): located in, IDA PMID:9742088; IEA
- ILV6 (acetolactate synthase regulatory subunit): is active in, IBA | located in, IDA PMID:15692048
- IDP1 (isocitrate dehydrogenase (NADP(+)) IDP1): located in, IDA PMID:15692048
- ILV5 (ketol-acid reductoisomerase): located in, IDA PMID:10869431
- LSC1 (succinate--CoA ligase (GDP-forming) subunit alpha): located in, IDA PMID:15692048
- LPD1 (dihydrolipoyl dehydrogenase): located in, IDA PMID:10869431; IDA PMID:11926067
- ECM10 (Hsp70 family ATPase ECM10): located in, IDA PMID:12943685; IEA
- HSP60 (chaperone ATPase HSP60): is active in, IDA PMID:14597775 | located in, IDA PMID:10869431
- ATP1 (F1F0 ATP synthase subunit alpha): located in, IDA PMID:10869431
- ALD4 (aldehyde dehydrogenase (NADP(+)) ALD4): located in, IDA PMID:10869431
- PDA1 (pyruvate dehydrogenase (acetyl-transferring) subunit E1 alpha): located in, IDA PMID:15692048
- ACO1 (aconitate hydratase ACO1): located in, IDA PMID:10869431
- ABF2 (DNA-binding protein ABF2): located in, IDA PMID:10869431; IDA PMID:27371858
- IDH1 (isocitrate dehydrogenase (NAD(+)) IDH1): located in, IDA PMID:15692048
- RIM1 (Rim1p): is active in, IBA | located in, IDA PMID:10869431

Complexes and other annotated entities (1):
- Mitochondrial DNA-directed RNA polymerase complex: located in, IDA PMID:15692048

Further genes annotated to more specific terms (1):
RAD51
